Organism: Dictyostelium discoideum
Source: Gene Ontology annotations
Aspect: molecular function
Evidence codes: IBA biological aspect of ancestor; IEA electronic annotation

Genes annotated directly (2):
- DDB_G0267954 (hypothetical protein): enables, IBA; IEA
- DDB_G0288255 (hypothetical protein): enables, IEA; IBA

Genes annotated directly: enables, IEA (16):
- DDB_G0277479 (hypothetical protein)
- DDB_G0267872 (NOL1/NOP2/Sun family protein)
- DDB_G0273135 (hypothetical protein)
- DDB_G0295715 (NOL1/NOP2/Sun family protein)
- DDB_G0290553 (NOL1/NOP2/Sun family protein)
- nol1 (NOL1/NOP2/Sun family protein)
- DDB_G0293244 (hypothetical protein)
- omt3
- DDB_G0273625 (hypothetical protein)
- DG2033
- DDB_G0275041 (hypothetical protein)
- DDB_G0275919 (hypothetical protein)
- DDB_G0285499 (hypothetical protein)
- DDB_G0271370 (hypothetical protein)
- DDB_G0269676 (hypothetical protein)
- DDB_G0279593 (D111/G-patch domain-containing protein)

Further genes annotated to more specific terms (35):
- DDB_G0268718 (hypothetical protein)
- DDB_G0269348 (hypothetical protein)
- DDB_G0269722 (hypothetical protein)
- DDB_G0273027 (hypothetical protein)
- DDB_G0273417 (hypothetical protein)
- DDB_G0273547 (hypothetical protein)
- DDB_G0274073 (hypothetical protein)
- DDB_G0275203 (hypothetical protein)
- DDB_G0278479 (hypothetical protein)
- DDB_G0279755 (OB fold-containing protein, nucleic acid binding)
- DDB_G0282549 (hypothetical protein)
- DDB_G0283949 (hypothetical protein)
- DDB_G0284343 (hypothetical protein)
- DDB_G0284575 (hypothetical protein)
- DDB_G0285577 (hypothetical protein)
- DDB_G0286199 (hypothetical protein)
- DDB_G0288547 (hypothetical protein)
- DDB_G0288673 (hypothetical protein)
- DDB_G0291740 (hypothetical protein)
- DDB_G0292448 (hypothetical protein)
- DDB_G0292960 (hypothetical protein)
- DDB_G0293042 (hypothetical protein)
- DDB_G0293380 (hypothetical protein)
- DDB_G0293682 (hypothetical protein)
- dimt1l (dimethyladenosine transferase)
- dnmA (DNA -methyltransferase)
- emg1 (hypothetical protein)
- fbl (rRNA 2'-O-methyltransferase)
- fsjA (rRNA -methyltransferase)
- fsjB
- fsjC
- mettl1 (tRNA -methyltransferase)
- trmt11 (tRNA guanosine-2'-O-methyltransferase 11)
- trmt5 (tRNA -methyltransferase)
- trmt61 (tRNA (adenine-N(1)-)-methyltransferase catalytic subunit)

GO term: RNA methyltransferase activity
Catalysis of the transfer of a methyl group from a donor to a nucleoside residue in an RNA molecule.
Identifier: GO:0008173
Parent terms: is a methyltransferase activity; is a catalytic activity, acting on RNA
Child terms with annotated genes: methyltransferase cap1 activity (1); mRNA methyltransferase activity (3); tRNA methyltransferase activity (19); rRNA methyltransferase activity (22); RNA 2'-O-methyltransferase activity (3); RNA cap trimethylguanosine synthase activity (1); snRNA methyltransferase activity (1)
